Disease: aniridia 1
Species: Mus musculus
Database: Alliance of Genome Resources disease annotations
Description: An aniridia that has material basis in heterozygous mutation in the PAX6 gene on chromosome 11p13. Additional ocular anomalies are also common.
Identifier: DOID:0070532
Synonyms: AN1; cataracts, congenital, with late-onset corneal dystrophy
Parent terms: is a autosomal dominant disease; is a aniridia; is a corneal dystrophy; is a cataract
Evidence codes: IEA electronic annotation; TAS traceable author statement

Associated genes (1):
- Pax6 (paired box 6): implicated, TAS (Pax6<Sey-Neu>) PMID:12714618; TAS (Pax6<Sey-Dey>) PMID:2173141 | implicated via orthology, IEA based on PAX6 (Hsa)
